BIOCARTA_IRES_PATHWAY
Homo sapiens, MSigDB 2026.2.Hs, BioCarta pathways

Internal Ribosome entry pathway

Members (7):
EIF4A2, EIF3A, EIF4G3, EIF4G1, EIF4G2, EIF4E, EIF4A1
